# tight junction organization

Organism: Homo sapiens
Source: miEAA, miRPathDB GO Biological process mature

microRNAs (14):
- hsa-miR-135a-5p
- hsa-miR-1179
- hsa-miR-144-5p
- hsa-miR-148a-3p
- hsa-miR-200b-3p
- hsa-miR-200a-3p
- hsa-miR-200c-3p
- hsa-miR-199a-5p
- hsa-miR-145-5p
- hsa-miR-203a-3p
- hsa-miR-22-3p
- hsa-miR-376c-3p
- hsa-miR-155-5p
- hsa-miR-153-3p
